Organism: Homo sapiens
Source: GenCC gene-disease validity submissions

Genes (1):
- F5 (coagulation factor V): supportive (autosomal dominant, Orphanet) PMID:23979162

Disease: East Texas bleeding disorder
Identifier: MONDO:0011615
